Set: abnormal mean corpuscular volume
Species: Mus musculus (genes given as human orthologs)
Database: Harmonizome dataset MPO Gene-Phenotype Associations
Description: deviation from normal for the average amount of space occupied by each red blood cell, calculated from the hematocrit and red cell count, in erythrocyte indices (Mammalian Phenotype Ontology, MP_0000226)
Link: http://www.informatics.jax.org/searches/Phat.cgi?id=MP:0000226
Set type: phenotype
Association: gene-phenotype associations from phenotyping studies of knockout mice
Measurement: association by various assays depending on phenotype

Genes (132):
ADD1 ADD2 ADGRF5 ADH5 AHSP AMPD3 ANK1 AP2A2 AP4E1 ARCN1 ARID4A ARPC4 ATP4A BBS5 BNIP3L C14orf119 CBX6 CDK5RAP2 CDK6 CELSR1 CLEC10A CLSTN1 COL4A5 CPSF3 DBN1
DKK3 DMTN EHD1 EIF2AK1 EIF2B5 ELK4 ELMO1 ELMOD1 EPB41 EPB42 ERFE ESYT3 EXOC6 FAM117B FAM53B FANCA FBXO7 FGG FOXO3 FOXP3 GLG1 GNAS GPI GPRC5C GRHL3
GTPBP2 HBA1 HBZ HEPH HK1 HMGB3 HMOX1 IREB2 ITGB3 JAK1 JAK2 KCNE2 KCNIP4 KCNJ9 KCNN4 KEL KIT KITLG KLF13 L3MBTL2 LDHA LMO2 MAP2K7 MED18 METTL24
MGAT2 MGAT4B MINDY1 MIR144 MIR451A MTRF1 MYO1C MYSM1 NCKAP1L NGFR NIPSNAP1 NPM1 NPRL3 NPTN NSUN2 PDE6B PDGFB PIM1 PKLR PPP1R15A PPP1R15B PRKAG1 PRKDC PRKG1 RAB5C
RANBP10 RETREG3 RHBDF1 RNF10 RPS7 SLC11A2 SLC25A4 SLC38A10 SLC40A1 SLC4A1 SMAP1 SNAI2 SPTA1 SRSF4 STEAP3 TAL1 TBC1D2B TCHP TF TFRC TMEM94 TMPRSS6 TPI1 TRPC2 TTC7A
ULK1 USHBP1 USP21 USP24 VNN1 XK ZNF175
